Charcot-Marie-Tooth disease type 4
Rattus norvegicus, Rat Genome Database disease ontology annotations

A Charcot-Marie-Tooth disease characterized by demyelinating or axonal abnormalities that has material basis in autosomal recessive inheritance.

Identifier: DOID:0050541
Synonyms: Charcot-Marie-Tooth disease, type IV; Charcot-Marie-Tooth, type 4; hereditary motor and sensory neuropathy 4
Parent terms: is a Charcot-Marie-Tooth disease
Child terms with annotated genes: autosomal recessive axonal Charcot-Marie-Tooth disease with vocal cord paresis (3); Charcot-Marie-Tooth disease type 4C (1); Charcot-Marie-Tooth disease type 4J (1); Charcot-Marie-Tooth disease type 4A (4); Charcot-Marie-Tooth disease type 4D (1); Charcot-Marie-Tooth disease type 4K (1); Charcot-Marie-Tooth disease type 4B2 (1); Charcot-Marie-Tooth disease type 4B1 (1); Charcot-Marie-Tooth disease type 4H (1); Charcot-Marie-Tooth disease type 4F (1); Charcot-Marie-Tooth disease type 4B3 (2); congenital hypomyelinating neuropathy 1 (3); Charcot-Marie-Tooth disease type 4G (1)
Evidence codes: ISO sequence orthology

Genes annotated directly (10):
- Dync1h1 (dynein cytoplasmic 1 heavy chain 1): ISO from ClinVar PMID:10862709; ISO from ClinVar PMID:28492532
- Fgd4 (FYVE, RhoGEF and PH domain containing 4): ISO from ClinVar PMID:15744041; ISO from ClinVar PMID:16199547
- Fig4 (FIG4 phosphoinositide 5-phosphatase): ISO from ClinVar PMID:16199547
- Mfn2 (mitofusin 2): ISO from ClinVar; ISO from ClinVar PMID:25741868
- Mtmr2 (myotubularin related protein 2): ISO from ClinVar PMID:10802647
- Ndrg1 (N-myc downstream regulated 1): ISO from ClinVar PMID:10831399; ISO from ClinVar PMID:12872253
- Prx (periaxin): ISO from ClinVar PMID:10848494; ISO from ClinVar PMID:11133365
- Sbf1 (SET binding factor 1): ISO from ClinVar PMID:28005197
- Sbf2 (SET binding factor 2): ISO from ClinVar PMID:10932274; ISO from ClinVar PMID:12687498
- Sh3tc2 (SH3 domain and tetratricopeptide repeats 2): ISO from ClinVar PMID:14574644

Genes annotated directly: ISO from ClinVar (7):
- Kif1b (kinesin family member 1B)
- Plod1 (procollagen-lysine, 2-oxoglutarate 5-dioxygenase 1)
- Trpv4 (transient receptor potential cation channel, subfamily V, member 4)
- Hspb1 (heat shock protein family B (small) member 1)
- Lrsam1 (leucine rich repeat and sterile alpha motif containing 1)
- Morc2 (MORC family CW-type zinc finger 2)
- Septin9 (septin 9)

Further genes annotated to more specific terms (9):
Cntnap1 Gdap1 Egr2 Col5a1 Ppp6r2 Hk1 Bicd2 Surf1 Mpz
